Organism: Canis lupus familiaris
Source: Gene Ontology annotations
Aspect: biological process
Evidence codes: IBA biological aspect of ancestor; IEA electronic annotation

Genes annotated directly (1):
- ACSL5 (acyl-CoA synthetase long chain family member 5): involved in, IBA; IEA

GO term: positive regulation of long-chain fatty acid import across plasma membrane
Any process that increases the rate, frequency or extent of plasma membrane long-chain fatty acid transport. Plasma membrane long-chain fatty acid transport is the directed movement of long-chain fatty acids across the plasma membrane. A long-chain fatty acid has an aliphatic tail containing 13 to 22 carbons.
Identifier: GO:0010747
Synonyms: positive regulation of plasma membrane long-chain fatty acid transport
Parent terms: is a regulation of long-chain fatty acid import across plasma membrane; is a positive regulation of transmembrane transport; is a positive regulation of long-chain fatty acid import into cell
Regulates: positively regulates long-chain fatty acid import across plasma membrane
